# vitamin transmembrane transporter activity

Organism: Sus scrofa
Source: Gene Ontology annotations
Aspect: molecular function
Evidence codes: IEA electronic annotation

Enables the transfer of a vitamin from one side of a membrane to the other.

Genes annotated directly: enables, IEA (6):
GC, LMBRD1, SLC19A1, SLC19A2, SLC19A3, SLC5A6

Further genes annotated to more specific terms (23):
- A0A900QS94
- ABCD4 (ATP binding cassette subfamily D member 4)
- ABCG2A (ATP binding cassette subfamily G member 2A)
- LOC102168060
- RBP4 (retinol binding protein 4)
- RTBDN (retbindin)
- SLC22A1 (solute carrier family 22 member 1)
- SLC22A14 (solute carrier family 22 member 14)
- SLC22A2 (solute carrier family 22 member 2)
- SLC23A1 (solute carrier family 23 member 1)
- SLC23A2 (solute carrier family 23 member 2)
- SLC25A19 (solute carrier family 25 member 19)
- SLC27A1 (solute carrier family 27 member 1)
- SLC2A1 (solute carrier family 2 member 1)
- SLC2A10 (solute carrier family 2 member 10)
- SLC2A2 (solute carrier family 2 member 2)
- SLC2A3 (solute carrier family 2 member 3)
- SLC2A8 (solute carrier family 2 member 8)
- SLC44A4 (solute carrier family 44 member 4)
- SLC46A1 (solute carrier family 46 member 1)
- SLC52A2 (solute carrier family 52 member 2)
- SLC52A3 (solute carrier family 52 member 3)
- STRA6 (signaling receptor and transporter of retinol STRA6)

Identifier: GO:0090482
Parent terms: is a transmembrane transporter activity
Child terms with annotated genes: folic acid transmembrane transporter activity (1); sodium-dependent multivitamin transmembrane transporter activity (1); biotin transmembrane transporter activity (3); L-ascorbic acid transmembrane transporter activity (2); pantothenate transmembrane transporter activity (1); thiamine transmembrane transporter activity (6); ABC-type vitamin B12 transporter activity (2); riboflavin transmembrane transporter activity (6); dehydroascorbic acid transmembrane transporter activity (6); retinol transmembrane transporter activity (3)
